Organism: Homo sapiens
Source: Harmonizome dataset ENCODE Transcription Factor Targets (part 1 of 4)
Set type: transcription factor
Association: target gene-transcription factor associations by binding of transcription factor near transcription start site of gene
Measurement: transcription factor DNA-binding by ChIP-seq

Genes (10894):
PATL1, MISO1, MIR4267, ODAD1, GPKOW, MLXIP, PFN1P2, ALKBH7, FCHSD2, FOXO4, ITGA4, NUP153, GLA, TMEM131, PHLDA3, PVR, ELL3, SLC12A5, ARL2, LDB1, SYDE2, LOC155060, SGSM3, RPS5, LOC339593,
PPIH, SRSF7, RNF13, FADS6, ELOVL4, FBXL14, LOC728024, EMC1, FSCN1, NADK, MBD6, GPSM1, SIAH2, PIP4K2C, G0S2, DYNLL1, SACS, PINX1, SOX9, ENO1, SNORD37, PPIAL4A, SLCO3A1, OBI1, SYNPO,
DUSP28, SELENOK, TEX22, CABYR, PLA2G4F, CHD9, FSD2, FMNL2, NUP160, MIR199A1, DBP, PCK2, MIR30C2, RBM43, KRTAP4-1, CROCC, FKBP14, SNORD1B, GIPR, MIR4513, ENO4, MCEE, PACSIN3, FLJ13224, DHX35,
OTP, SLC35A2, RDH13, STK4, SMIM19, TEX9, ACKR5, CCZ1, MYPN, IGFBP1, AGAP7P, MIR600, PHF1, ERCC2, CUEDC2, ATAD2B, CDK5RAP2, LRP11, PBK, GALP, FRMD8, LZTS2, ARL5A, SAP30BP, CFAP206,
TNFRSF8, GPR137C, LOC728323, CARD10, LRFN4, NPDC1, HELZ, CHAC1, GPHA2, CTDSP2, RBM6, FBLL1, FHOD1, EDRF1, COPE, MRAS, LINC00526, SNX25, HINFP, CCDC144A, RNF40, C5orf52, MED19, CTSC, CKMT1B,
CHD2, OSCAR, SNAR-A13, THADA, LXN, MOB3C, ANK1, CDK19, OSM, SCGB1D2, HCST, C17orf75, FAM90A25P, NUTF2, CSRNP1, HECTD2, C1orf35, MAGT1, ISCA1, STK32C, BATF, PYROXD2, MYO9A, B3GALT6, PLS1,
LINGO3, BRME1, PSMD10, SYTL3, COPS2, KTI12, FAM91A1, RRP12, CUL5, C1S, SPIN4, NOL4L, KLHL9, NDUFA3, JSRP1, PRKD2, LNX1, NBPF3, SPOP, C14orf93, RIMBP3, TNRC6C, LYRM1, POT1, HOXB7,
RNLS, LRR1, CYB5B, TLR4, CYP8B1, SLC1A5, SOCS4, CPLANE2, AQP1, HNRNPAB, BTG2, FZD4, KCNIP2, TMEM233, GIPC1, ART4, CBFA2T3, LARS1, TNFSF9, HESX1, LZTFL1, ARAF, MPP3, PTDSS1, PSMB8,
SGPL1, FIS1, MRPS21, RHOBTB3, TCAF2, SRSF3, TBC1D3, RYBP, RPS10, GRWD1, LOC100506990, SMPDL3A, PLAT, SPX, MASP1, ALDH8A1, TCEAL5, SIT1, LRTOMT, NOP10, SNORD19, PTPN12, MTERF3, CYP2J2, CBLL1,
SMARCD2, CTSA, SLC25A26, TM2D1, LOH12CR2, SPIN3, MSI1, H2AC14, PDIA3, ACBD5, KLHL17, CTAGE4, ATAD3A, TCN2, SCYL1, GOLGA8DP, SH3BP5L, MAN1C1, ATP6V0C, GGTLC1, SFXN4, CSNK1E, ABCD1, CECR7, CCNG1,
MRPS24, AGAP4, LRP6, NMD3, FUT4, NOL8, SH3PXD2B, CIBAR1-DT, RPAIN, LPXN, TAL1, POLR1D, SERF1A, PCNX4, MIR3189, MIR148A, DPH2, DSN1, TAX1BP1, DIXDC1, CFAP97, GOLT1B, TM4SF19-DYNLT2B, SELENOO, KLHL24,
NDUFC2-KCTD14, CDKN2D, LOC148413, CSGALNACT2, RCBTB1, PLEKHG3, GPALPP1, PLA1A, LOC100379224, CCL3L3, LZIC, RAB7A, LDAH, ITGB7, KIF1A, ABLIM1, ARMC9, TFAP2C, DDX3X, EFNA1, GEN1, EXOC5, NPY1R, HSD17B1, CLN3,
ARRDC4, LURAP1L, INTS8, ATG16L2, COX11, MIR9-3, CHM, DDTL, BTG1, LINC00273, LMNA, SMOX, KISS1R, MEGF10, GSTCD, KRTAP21-2, RPL18, TMEM116, CFAP91, APOA1, ANKRD11, ESYT1, DESI2, DLG4, SMARCC2,
DUSP4, TNFRSF10A, NME4, CORO7-PAM16, WASHC4, BORCS8-MEF2B, TMED4, POLR2C, CYFIP1, ELP1, CRPPA, LOC100268168, ASPHD1, CHMP4A, DENND10, SMG7, SIRT1, PCBP4, MIR941-2, SDF2L1, SMIM20, FAM86HP, SLC44A1, LOC392232, HSPBAP1,
FAM3C, FBXO10, COG8, TGFB3, ABHD17B, PLEK, COL18A1-AS1, PPP6R3, MIR3978, DMXL1, MIEF1, ALKBH8, DEPDC1B, BICDL3P, HEPH, HIGD2B, AP5Z1, ARL8A, RAB1B, CCNB1IP1, NALF2, KPNA2, ANKRD65, RASA4CP, C1orf216,
FAM167B, FUNDC1, KIF20B, MAGI2-AS3, CFAP68, PIGR, OGFOD3, TMEM198, RNF34, HELT, PMF1, QTGAL, BBC3, ELOVL7, ESPL1, TCF7, N4BP1, AAAS, MRPS15, CLTA, IL23A, EPS8, PDP1, HOXC9, GATC,
ALMS1, ANTXR1, PAGE5, SNORD24, RETREG3, RAB9A, TBC1D14, ADAM11, CAP2, ANLN, BID, PVRIG, KATNB1, CHN1, PSMC5, KLHL22, SENP3-EIF4A1, PLEKHG5, HOXD8, ARHGAP20, FGF22, ATL3, CFAP77, PRIM1, KLHDC9,
EPOP, PSCA, SIRT3, AKAP17A, LRRTM1, PCNX3, PLPPR2, RRAGD, LSG1, SERINC1, PHKG2, CCDC137, IDH2, TBPL1, TJP1, AGBL3, PSG7, AHNAK, AHI1, CD47, MTRNR2L2, FBXL22, CMTR1, ANGEL2, LTV1,
PHPT1, RAPGEF2, FAM184A, RBSN, RPL28, GCHFR, SNORA24, MFSD12, B3GNT2, TMEM203, SSR4P1, SLC9B1, MINPP1, DCTN1, SEC61B, SNORD4B, PHF24, CA11, SETDB2, RPS3A, MECR, CUL4A, MIR4485, CSNK1A1L, NAT2,
OCEL1, FAM234B, LHX4, TANC1, NBAS, JPT1, CRISPLD1, STYX, DENR, HSPA8, ATG4A, LGR4, PAXBP1, SACK1A, CEP89, MRPL10, BOD1, CHKA, ELOVL1, LRRC47, MINDY3, PPP3CA, RHEX, GPR180, OSBPL10,
FBXO33, MEGF6, IRGC, FAM66C, NRAS, GOLGA6A, TFPT, ICMT, PRPF18, MTFR1, CYB5D2, CFAP52, DEPP1, GALK2, MAP9, ALDH9A1, SNORD1C, PIM3, DMP1, AK9, C12orf57, LOC100506388, SUV39H2, PCBP1-AS1, RNF166,
DPH3, LRRC24, H4C2, BOLA1, HPS1, GABARAPL2, EPHA5, ITGA3, UQCC5, MIR4530, OR4F3, FLYWCH1, RNF151, RASSF7, FUZ, SYPL1, HS2ST1, FLJ25758, SNORD36B, ING3, CGAS, NR2C1, PDZK1IP1, CDC14B, CNNM4,
PPP1R15B, PSMA2, AMOTL2, EIF3CL, LOC100288778, GPR15LG, SCAMP3, CTAGE9, REC8, SASS6, CCNF, DPY30, KCNJ8, DHRS7, INA, PUM1, TRIR, CD164, PMS2P4, ERP29, A2ML1, CCDC78, RPS20, HILPDA, GFPT1,
PITPNB, TLE4, RAB3IP, CRYAA, GGA3, LOC644172, AGAP5, PDCD6, GOLIM4, MRPS18C, CSF3R, NEMP1, EXOC3, DDAH2, LOC440700, EFNA4, TICAM1, CFAP57, MIR4515, IAH1, FERMT1, SLC38A9, TIMM17B, LOC100128531, SAPCD2,
EMSY, IFI35, PLEKHN1, FN3K, GSK3A, ARL6, EXOC3L4, FAM168B, MIR4482, ST3GAL3, LOC100507334, TM2D3, LOC100507250, SCAI, CT45A5, MAF1, CHSY3, EIF4EBP3, C2CD5, BCL2L2, ANTXR2, SSR1, SEL1L, HSD17B4, FADS3,
HCG11, ERP44, MIR19A, JRK, SPSB2, ADGRF3, CHMP5, MIR214, GLS2, LOC728743, PLCD3, CNOT10, FGF8, MFSD6, SFMBT1, FAM124B, RNASEH2B, SHLD2, CHTF8, PER2, GMNN, LYZL6, CSNK1A1, PNKP, RGS2,
AMPD2, KLF14, DPY19L2, APOM, DENND6B, GFOD2, RHOB, SNRPE, NAA80, TCTA, OPN3, RAD18, NUFIP1, TWNK, ZNG1B, NFATC3, CEACAM5, NT5M, ESRRA, FUCA2, GYG1, GOPC, MIR4734, NRF1, STXBP2,
DOCK6, PWP1, MIR1207, CTSV, H2AC4, LCAT, C19orf33, FAM120C, RPH3AL, CCN1, KLHL32, KCNK5, STK36, AFG2B, CACNA1G, ROPN1L, ADAT2, NHEG1, N4BP2L1, GEMIN6, SUPT7L, THUMPD2, POLK, FAM149B1, EXOC1,
ARMCX1, COL6A4P1, POLR1G, MIR26A1, WASHC2C, CAPN7, SLC25A11, LSS, DICER1-AS1, CNOT9, RAB8A, PSME1, STAT5A, SNORD12B, ARRDC3, GPD1L, FAM201A, RUMY2, IFT81, COL23A1, NDUFS1, H3-3A, RAD51AP1, GJC1, DNAJC22,
LTBP1, IFRD2, ACOT7, ATL2, LRRC39, GHDC, PMS2P2, CERT1, BOLA2B, SPAG1, LOC728752, FLJ37035, ISG20L2, NUS1, MSTO1, RPL22L1, SPRED2, SEC23A, MIR4651, ANGPT4, SNORD114-27, PNN, RNF213, THOC1, PSG4,
NAT8B, PTPN21, CYP4F2, GLT8D1, RARS1, SAGE1, RHCG, LMBRD2, ARMCX4, ANKRD20A11P, P4HTM, MAP2K5, FIP1L1, C6orf62, LOC100288842, MED7, TNFRSF6B, ABTB2, C1QTNF2, LARGE1, SLC30A5, GGH, RPS6KB2, LOC100506585, OPRD1,
RPL30, TBCE, LRRN1, AP3M1, DEDD, COA6, GTF2B, ERI1, NR1I2, CNOT11, GRM2, KRTCAP3, HOGA1, ARHGEF38, GNRHR2, F2RL1, BAG1, TCF3, SCD5, PTDSS2, PSEN2, PI4K2A, SETD6, ACO2, TBC1D3C,
HIVEP2, MIB2, SENP3, PIAS4, PTPRU, CTCF, ECE1, RNF114, LRSAM1, CLTC, RALGAPA1, ATE1, ASL, CYTOR, SBNO2, ACTR3B, LUZP6, PSENEN, TMEM47, SLC25A37, TMEM259, PTCD2, HMGCL, SLC7A6OS, MUS81,
EHD3, MDP1, LOC729506, TNFSF12-TNFSF13, VCF2, ABHD6, CCND2, MIR152, CRYM, PTGR1, MAF, NBEAP1, FGGY, OR13J1, PAGE4, RAD50, ANAPC15, SLC2A4RG, ABHD12, THAP6, NEUROD4, CEBPB, SLX4, B3GNT4, GABPB1-IT1,
RALGAPB, MDM4, STRBP, INTS6, TMEM253, METTL23, FEZ1, LARGE2, LOC645166, CDK5RAP3, CYP2R1, FAM241B, EZH1, PSIP1, FAM86EP, RFESD, SSH3, MMP11, PNMA8A, MKI67, UTP4, HIKESHI, AFAP1, MIR4727, ENTR1,
EDEM2, CCL3L1, CLNS1A, DNAAF5, LAMC2, MIR129-1, EXT2, NFKBIZ, LYRM2, E2F3, SYNJ1, AKTIP, ACE, MIR611, SMC6, CCDC167, CDRT15P3, BBLN, ETFA, HNRNPH2, FKBP9, RNF217, DNA2, DDX50, SLC35F2,
MIGA2, LGALS9, TMPRSS4, AGL, SHMT1, PIWIL4, APPL1, LRP12, LAMTOR4, HEATR5A, MIR3180-3, H4C3, ARMC7, CCDC87, PDCL, COX10, EPS8L2, LOC283710, TIPIN, PSMA1, EIF3A, CAPN10, OSER1, TAGLN2, CD300C,
CERK, ELOA, MYOM3, LIPN, MIR4710, MYO19, ABCC6P2, LINC00482, ICAM2, LARP1B, PTGES2, MTERF2, AEN, GORASP1, SLC2A6, INAFM1, SNORD58C, FBXO11, SRRT, ANXA4, CLASRP, RBM5, PTEN, SNORD25, ALKBH6,
KPTN, ANKEF1, MYLIP, P2RX1, EBNA1BP2, RNF111, EGR2, IMP4, NFIL3, APPBP2, LHFPL2, DRC10, TMEM39A, RPL13AP5, FBXO4, FIGN, NES, ALDH1A1, PPP6C, FAM138A, OTULIN, PGM1, PLSCR2, LCLAT1, IL1RN,
FADD, LOC648691, MIR548Z, DUS3L, TMEM9B, SNRPG, PP12613, MAVS, DPY19L2P4, BCAT2, JPT2, SERPINE2, NKX2-2, FXR2, COX6B1, COL7A1, MIR3936, GFI1B, ACOT8, FBXO16, PICSAR, MIR3143, KRTAP4-7, NCBP3, EIF2S2,
MMP2, SNORA78, NDUFA6, IL17RB, COQ3, PEPD, RPL23, INO80B-WBP1, NARS1, ADO, LIPE, PIAS2, MIR3154, THBS2, AP3S1, FAM78B, BMAL2, ATG14, TARBP2, LOC730159, MIR3648-1, SMAD1, POLR1C, FBXL8, EPN1,
PNPO, CTNNA3, GEMIN5, HSPB6, EID3, RPL34, JAK2, PCBP1, CD52, DCAF15, SLC7A5P1, GLRA4, RORB, EEF2, OR6T1, FAM185A, SCAPER, SNORA75, IFI16, DDX27, C5orf24, NGEF, MIR591, MEIOC, DGKQ,
PTPN23, SYNGR2, CAMK2N1, RIN1, FTSJ3, TCEAL7, MYO1H, PIGL, ST20-MTHFS, HINT1, PRKCA, ANAPC11, RPL22, SELPLG, NXN, PRKAA1, MIR483, KIAA0586, FAM133B, FABP1, MTDH, SNU13, CENPN, RPL15, FHIT,
LOC100128164, DYRK1A, PNPLA8, SAP30L, SYT5, RPIA, ARMH3, EEF1G, CHCHD1, NOXA1, SELENOF, IRAG1-AS1, RSPH3, HMGXB4, MEST, LOC286238, DNM2, ANXA6, TERF2, PDLIM5, PLAU, ME2, COXFA4L3, MLH3, LSM5,
GUSBP3, COL1A2, PPP4R2, H4C12, CATSPERE, SPDYE8, HES4, SMIM11, TCEANC2, PPP1R26, FTH1, LAPTM4A, COA4, B3GALNT2, MKKS, ENGASE, BRCA1, MOB2, PACSIN2, MTG1, SERHL2, MANBAL, SIPA1L3, ADD3, OR8G5,
TAF7, RASL11B, SDHC, NDUFB1, NUFIP2, RB1CC1, ARHGEF35, PLAAT4, TM9SF3, CORO7, SLC31A2, TLR6, MRPS17, LRRN4CL, RP2, H2AJ, DENND1A, CPLANE1, DYRK1B, SEMA3G, GNL3L, KRT83, MIDN, CXCL9, ANO9,
THNSL1, C2CD3, KDM1B, CNPY3, PTPN18, SENP8, GLTPD2, NPAT, TCP11, MYO15B, TKTL2, MIR4519, APOC1P1, HSD11B2, GID8, SSBP3, FAP, TMEM53, CTAGE7P, SH2B3, PRPF38A, MDH1, GULP1, PIH1D1, SLC22A31,
EIF2D, FHAD1, HPS4, ISY1, JPH3, SPMIP3, POLR2J3, CHD3, LOC100131655, MYO5A, AK8, MIR3178, RFC3, FAM24A, STRAP, SLC35E2A, SURF2, H4C5, AP1S3, AP2A2, NUP98, RNASEL, SMDT1, STXBP4, TMEM168,
LOC642846, MRPL16, MAPKAPK3, MGRN1, BACE1, C19orf25, ANKRD36, GRAMD2A, SNRPA, IL1R1, AOPEP, C10orf53, NUGGC, NQO2, OLA1, SMG7-AS1, ALG5, PFKL, EIF3K, SNORD68, CCNDBP1, MRFAP1L1, SYNE3, PAAF1, PALM3,
FAM111A, AVEN, GNG4, EPB42, FGF19, ITPK1-AS1, NR2C2, MAP3K1, ERMARD, CNOT4, SUV39H1, CLDN7, THAP3, SOX12, SPG21, BTBD3, CUL4B, RICTOR, COPA, IL13, NBN, SFR1, CALM2, THRAP3, MGA,
PEAR1, GNMT, ARNT2, COX16, TEX10, GABPA, MIR1204, HOOK2, C6orf141, DEFB1, PLA2G6, HMGN1, SLC5A6, DVL2, MIMT1, MRGPRE, FAM221A, RANBP2, FANCC, ALPK3, SEMA6C, RRN3P1, TMEM60, HOXA4, MEAK7,
ARHGAP12, FANCB, RAB42, RAD52, NUMB, KCNN2, NOPCHAP1, PSMC2, FLRT3, RRP15, CCT7, AURKAIP1, RAB31, CFAP276, UQCC6, LOC554206, ARPC1A, GATAD2A, FAAP20, POU2AF3, CHRD, RBM8A, LINC00474, SLC16A10, STMP1,
NDUFAF3, LINC00226, RUFY3, BOK-AS1, DHRS4L2, MYDGF, RBM45, KDELR2, SEH1L, RPSA, CLPX, TMEM191B, MRPL45P2, C6orf132, PRPF6, EEIG1, CCDC191, BACC1, ANKRD6, MIR4522, C9orf78, CCDC150, ASAP1, EEFSEC, CRIPT,
FGD4, MIR1245A, PIK3R4, MBNL1, DCBLD2, SMPDL3B, SAE1, PHF21A, PROC, MIR3935, RFNG, NSUN3, LINC00235, JPH1, MICU2, LRRC15, PPAN-P2RY11, GGN, ARMC6, BLNK, RIOK1, HACD1, MIR589, FSAF1, TMEM69,
MUC2, ALG2, KLHL4, PTGS2, IGF2BP3, DTD1, MIR451A, NEFH, DPYSL5, SERTAD3, PUS3, SMG8, IFITM3, MIR183, RSPH6A, HERC2P2, KLHL27, CCT4, LRFN2, KLHDC10, CFAP20DC, RELA, NCOA3, ABCB6, EMC3,
PSMD9, TNFRSF4, EPHX2, CCM2, C1QBP, FURIN, MYCBPAP, EI24, C3orf38, CASP9, SORD, PRMT9, TMEM9, PGAP6, ISL2, KYAT3, MRPL21, MCMBP, RBM48, FAM229B, PSMA7, FAM89B, MYO5C, CEP164, CCDC181,
HK2, DEK, MIR938, DISC1, EIF1AD, MEGF9, LOC653486, LAG3, DPF2, TIMM21, CLP1, NHLRC4, MAN1B1, POLR3D, MIR548C, SH2D5, DNAJC10, HACD2, ACE2, CLEC18A, KANSL2, PMF1-BGLAP, AJM1, ARID4A, CREBBP,
SNAR-A4, CLCC1, PRSS41, SLC7A5, ATP1A1-AS1, ARL6IP1, PSG2, MIR4479, GTPBP4, ALDH3A1, COTL1, TSLIG3A, RORA, SLC35B4, LMLN, HMOX2, EPB41L4A, API5, DYNLT2, ELOA3BP, RPL37A, SEC63, C5orf63, PLCB4, SERTAD4,
INHBA, MRGBP, CARD8-AS1, ARF4, LRIG3, MYH10, RPS14, TNNT2, FAM117A, SULT2A1, EPC1, MT1B, TLE1, ACAT1, RHAG, TDRD3, FBN2, CCDC71L, RAI14, SNORA84, KIF17, LOC100288911, MYOF, CEP57L1, H4C8,
NAPRT, POLE3, NOXO1, LOC645513, LPP, SPATA2, CCDC90B, PDE6B, CHL1, LARS2, RHBDD2, NACC1, TIPARP, MED25, MESP1, GRIPAP1, FBXL20, IRAK4, INPP5D, MAPK8IP3, LOC100133091, AMIGO3, C15orf62, TECR, ABCC3,
SMC3, SLC25A47, GIGYF2, BMS1P4, FXYD6-FXYD2, LOC285074, TBCEL, RAB17, CFAP100, NAP1L5, BBIP1, GAMT, GALE, GOLGA6L5P, RNMT, SLC12A9, IDH3G, PGAP3, SGO2, ARRB1, FERMT3, TNS4, PRCP, MAPKAP1, GALNT11,
KRI1, DACT2, DNAJC30, SPRED3, COPS3, DNAJC21, EPB41, HSPB9, CLSTN2, CNNM1, NDUFA2, MIR3180-5, MAPT, PNPT1, EEF2KMT, MSL3B, ODC1, NSUN4, MIR4795, APAF1, IFT88, BANP, SMPD1, PRKAG1, SUZ12P1,
EEF1E1, SSR3, LUZP1, CHUK, DRC3, ACAT2, MYCBP2, MIR3153, MRPL51, CD63, CCDC197, CCAR1, COX6C, FLJ36777, LY86, GPATCH2, DDX39B, SEPTIN7P9, DTYMK, NR4A3, METTL9, SGIP1, MARS1, LOC441242, HBBP1,
SLC2A13, HAT1, CYP51A1, FAM138C, SCARB2, GGA1, SNORD52, TLL2, SRM, PAIP2, KLF7, CREB3, LOC256880, BICDL1, LYNX1, PACRGL, HABP2, AMPD3, PSPH, C5AR2, GALNT10, CRAT, ANGPTL2, PEX12, LIG1,
SIRT4, SRR, ADAMTS9-AS2, HMX1, LINC00862, PANX2, EEF1A2, HMBS, PDK1, BCL10, KCMF1, ARL5B, CKS1B, NFATC1, PAXBP1-AS1, TCF7L2, CDK17, CDKN1B, SYNJ2BP-COX16, CACNA1I, FKBP1A-SDCBP2, GAL, MPO, APOL2, SNORD116-25,
LTAP1, LYSET, AZI2, TBL1X, GUCY1A1, IGBP1, FTO, ELOVL5, DIAPH2, ATRN, RPL39, ABCA17P, MXRA8, HPGD, LOC100505658, RPS24, NFKB1, COQ6, BDKRB2, MYO18A, FBXW4, RHBDF2, KIAA0232, ANKZF1, PTPN6,
SACK1F, PROP1, HOXA7, ARHGAP1, SMCHD1, HOMER2, PLA2G2A, DCTN4, S100A11, MYL5, RASA1, BARHL1, ISG20, PFKFB2, FUT2BP, MICOS10, MFAP1, ALDH1B1, EIF5, LOC728730, SNORD50A, ECT2L, EXOC3L1, FBXW8, CBR1,
LOC100130987, HERPUD1, DPP8, GPHN, SH3PXD2A, RAN, MIMS1, TMEM44, PPAT, SYCN, DHX38, FAM161A, EIF4ENIF1, RNF126, MON1B, EIF4E2, TFDP1, LINC00523, SETD7, PGM2, FEN1, CHIT1, NPY5R, MIR548AA1, PIM2,
MRPS18A, NAA35, LOC100630918, RBM22, MIR1281, DERL1, SLC25A42, NAT8, PRICKLE3, STRIP1, RBM27, MIR1324, BRD10, REPIN1, DCTN5, SAC3D1, POLL, SPRYD3, MED11, PAFAH2, PTK2B, GTF2E1, FGF1, SH3KBP1, CD68,
POLM, OTUD7A, AACS, DNAJA1, NKAPP1, MBTD1, SERINC4, MS4A15, FRS3, CCDC13, C3orf18, NEFL, CLCN3, EIF3M, GTF2E2, ANKRA2, FLVCR1, CALCB, ABCG4, CORO2A, SLC30A7, GPBP1L1, STK40, FLAD1, PITPNM1,
MICOS13, MOB4, SMARCAD1, LGALS9B, SLC40A1, RTN4, FRA10AC1, NEK9, POM121L2, HPCA, GDF9, PRPF3, RSBN1, CCDC15, RRAGC, MPC1, DTX2, SNORD96A, ARHGAP23, AP3B2, NDRG1, BCL9, NEUROG3, FOXD4L4, ESX1,
NMUR1, FLCN, SNAR-A3, SNAR-A7, DBNL, SNTA1, MIEF2, LRWD1, SERPINF2, LSM12, TM7SF2, CERS5, RRAGA, DGKE, RSF1, GORAB, RABEP2, KRTAP10-9, RPRML, CHID1, SCAND1, RPA1, LRATD2, LPAR3, TMEM70,
PYCR3, TNFAIP8, NECAP1, SEMA3E, ATG5, BCRP2, DKK1, AFG3L1P, TAF9, NRSN1, DCAF17, NOP58, TBC1D24, MZF1, DNAJC5, SEC23IP, GCC1, KLK13, ARMCX5, SNRNP70, TMOD3, FAM43A, HOXA9, PTPN11, RGS9,
SLC49A4, SPNS2, ARHGEF5, LY6E-DT, METTL1, FADS1, CDK5R2, TMEM45A, EMP1, TARS2, RNF43, PHLPP1, LRRC56, HDAC4, GTF2IRD2B, POLR3A, DDX21, COX5A, TMSB4X, SNORA50C, SYNPO2L, OPRL1, LOC389247, CDC42EP2, KIF25,
FZD1, CNPY4, OAZ2, SP5, HLA-E, SNAP25, HMGA1, PANK1, GRK3, SFMBT2, HAX1, PLAAT3, MIR1260B, SRRM3, SLC9A2, MIR1245B, CLRN2, AGAP6, RALYL, FLVCR1-DT, PROSER1, HTRA2, LGMN, AP3B1, KRTAP17-1,
CMPK1, THOC7, KRT8, LOC100506023, C9orf85, RAB10, GGCT, MPHOSPH6, COG1, SPIN2B, CREB1, DEPDC1, CNDP2, ANKRD30BL, MIR593, RNF32, APC2, FBXO24, NDUFAF7, PLPP6, PBDC1, SNRPD3, CFTR, SLX1A-SULT1A3, ERVV-2,
NUDT16L1, KANSL1L, DNAI1, HS1BP3, IGF2R, STAT1, PCBP2, STAG2, CAMK2N2, PDLIM1, NDUFB2, TMEM147, CCDC47, CBLN3, NMNAT1, FBH1, CRB1, PIGW, FKBP10, HSD17B11, HOXA11, MYL6, SNX24, PDCD5, CATSPER2,
CBX5, HTATIP2, ALDH6A1, POLB, NONO, CCT6A2P, POLD1, ARPC5, RRAS, CCDC162P, ASH2L, AMIGO1, H3C10, DACT3, MIR4434, OR2Z1, SEPTIN3, PAIP2B, MIR3615, QDPR, GJA5, HOMER1, TCEAL2, RAPGEF3, PYY,
PRKG1, POLR2A, ACTA2, DIS3L2, GTF2A2, DNAJB14, HSPA9, FRYL, ADAM19, TMEM268, MIR941-1, EPM2AIP1, PODNL1, FBXO34, DCPS, HCG25, NPM1, MSI2, LOC613037, ERLIN2, JAK3, RNF212, ERI2, SLC17A9, CSNK1G2,
LOC143666, NAA25, PELI3, PTPMT1, TMEM167B, KMO, RNU11, FERMT2, CAPZB, BCL7A, GPAM, BCL11B, EMC7, PYDC1, SHKBP1, FAM120A, ECHS1, PCNP, CYP27A1, MIR4637, MIR200C, CNTNAP3B, LOC100130238, CDK5, INTS12,
MFGE8, FCRLB, ARL6IP4, PIGT, BZW1, TGOLN2, TCP10L3, NIPAL2, HOXC11, COMMD3-BMI1, CYLD, PBXIP1, DBH, NME1-NME2, RSPO4, SLC68A1, AMN1, CDCA3, KIFBP, JARID2, CCNL2, B3GAT2, ARHGAP10, OAF, METTL26,
RB1, ENO1-AS1, TIA1, MIR29A, EARS2, PRDX3, SPART-AS1, FNTA, DNM1P46, SLC39A13, DHX40, CFL2, RIC8B, FOSB, RAB8B, DNAJC8, GALNT3, EYA3, BDH1, SLC46A2, HOXD1, MAMSTR, RBFOX3, FAM120AOS, MIR664A,
NNMT, SMN2, TBX6, SPINDOC, CRISP2, TMEM267, FBXO32, GNA13, H2BC14, AHI1-DT, SLC7A8, NKX2-6, ACR, C3orf80, TMED2, OSBPL2, KAT6A, GGT6, FAIM2, SNORA26, FRMD6-AS1, ASCC1, PYURF, LOC100287042, TIMMDC1,
TBC1D23, LINC00102, SQLE, STAC, H2AC7, KMT2C, NCAPD2, LAMA3, BRK1, NFKBIB, APTX, SLC22A5, MIR3917, SNORA71C, SF3A3, MKRN2, RGS5, HHIPL1, NDC1, SAMM50, AEBP2, DSCC1, SMIM10, PICALM, RPLP1,
ATF1, ABCA9, LOC100287015, FBXL18, PSMB3, PEX11A, PFDN5, CDK2, ANO10, GCN1, ABTB3, MRPL58, ACTR6, BOK, MOB3A, ENOSF1, NR2F1, TIMM8A, SLC6A6, PPIAL4F, PABIR1, LOC150776, CFAP74, LTO1, CCNT2,
CEBPE, SNORD15A, FKBP11, MAFG-AS1, KBTBD2, ASPSCR1, SGSH, PALM2AKAP2, FIGNL1, OR52A1, MIR550B2, SCAF4, BCDIN3D, NDUFB9, ICAM5, PARP11, DDX20, LRRC4B, DNAJC1, DHRS13, LINC00494, GSK3B, DDX25, ICA1L, GRAPL,
PDLIM4, NGLY1, ASH1L, ROBO2, SLC19A1, PRKCG, RPRD1B, GUF1, MAST2, FDFT1, SPDYE2B, FBXL3, GLI1, ANKRD17, DERL2, TAFA1, LHFPL7, RUMY1, NFKBIE, RASEF, C11orf58, SPACA9, BORCS8, CNIH3, ING1,
SDF2, PTK6, CD164L2, PCDH10, ALG10B, RGS16, LRRC8D, MIR770, MIR3115, SULT1A2, ITGB6, AZGP1P1, CAMTA1, CACTIN, DDIAS, SNORD32A, LOC100132215, RDH5, NPHP3-AS1, CTBP1-DT, ALKBH3, SEC14L4, GLI4, FMC1, HLF,
ATOSA, MAD2L2, TMCO4, MIR4516, CYCS, CCNE2, CCDC34, SUPT6H, DNASE2, NUP155, BYSL, CD302, RBBP8NL, DTL, CNOT2, SHBG, CYP4F22, PRADC1, H2BP1, BAHCC1, FNDC8, DYDC2, IL1RAP, MARVELD2, LRRC71,
RAD1, TELO2, SLC66A1, LINC01816, SNAR-A1, MCRS1, RPS6KA4, FERRY3, H2AC20, DCUN1D4, PRDX2, ORM1, PAIP1, AARS1, FRY, C16orf96, FUNDC2, SNORD114-21, SCAND2P, CHKB, ANKLE2, NICOL1, FAM41C, RAVER1, FRMD3,
ST3GAL5, HMGN3, CDKL3, STXBP3, ABHD5, PJA2, RRP1, SNAR-B1, CFD, MGAT4B, ARID3B, GDF5, P4HB, ATXN2, LIMS3, PSMD3, MRPS35, RNF44, CACNG6, CES1, TMEM67, HSPB3, SUMO2, AP3S2, RPS10-NUDT3,
PARPBP, C5orf22, PTCH1, LOC100134368, ABCG2, RTL10, ARPC3, MIRLET7BHG, SFT2D2, SNHG11, RIN2, SSBP2, CYB5D1, ENOPH1, IFFO1, LRRC20, MTREX, MIR4781, AMZ2, KNSTRN, CATSPER2P1, MLLT6, MGST3, SNORD15B, COPRS,
MYO9B, LOC100132356, ABHD10, PIH1D2, CAP1, NRGN, KLHDC3, SUPT5H, ACYP2, COMT, LOC100093631, ADM, DAW1, MFAP3, EMC4, PCOLCE2, NDUFAF1, IFRD1, DCTN2, MIR3654, CTDSPL2, AJUBA, MLF1, PACC1, TEAD3,
PPP1R12A, CCL25, SNRNP48, GNA12, SLC35A4, MIR4529, PLS3, FABP5P3, CHMP6, ELAC2, HOXD13, HAUS8, MIR155HG, PHF23, CIB1, CHSY1, SNHG8, SNORD51, GATB, OXSR1, ETFB, TDRD1, PRR15, SYDE1, SH3GLB2,
PSME4, SMIM26, SNORD42A, FAM107B, TIMM8B, SLED1, DNAJC3, H4C1, AAGAB, PLA2G10, ACTR2, PAK2, ST3GAL1, NMRK2, RPL12, RAB35, ATRAID, DUX4L4, MGME1, RBM3, SGTA, KPNB1, METTL4, TMC8, CSTF2,
CERS1, GBA1LP, SLC35A5, EEF1E1-BLOC1S5, HMX3, DNAH1, RBBP5, LIMD2, SNORA14B, ATP8B2, CCND1, SULT1C2, TMEM158, FAAH2, NNAT, CFLAR, FASTKD5, PGAP4, RAB29, SLC49A3, KDELR1, RNF31, GPSM2, LONP1, TESK2,
SINHCAF, CD2BP2, TFAM, RPS6KB1, NR1H3, CLDN3, SCNN1A, DDI2, CIRSR, DUSP10, LINC03042, PI4KAP1, CCT5, C4orf33, SCHIP1, RAB3GAP2, MTMR6, ANKRD13C, ARK2C, ATP10D, SPACA7, SF3B4, HMGCS1, TARP, CLCN6,
ANGPTL4, ST3GAL6, SPAG8, KDM3A, TCTN1, DHDDS, MPV17, TENT4A, TLE6, MOCOS, FUT1, HDHD5, SLC38A6, PDE4C, FUS, IER2, BATF3, METTL8, SMG1, EIF2A, LRRC45, POLG, ADNP, SNORA71D, TMEM51,
CLDN16, SNORD55, MIR301B, NEBL, MCM3, CTSLP8, NHS, GBF1, LOC440895, JAG1, RIOK3, TIGD1, RAB1A, HACL1, JMJD4, RIMS3, RAD51AP2, EIF3E, FRAT2, HOXB6, DCPH1, DIRC3, PLCE1, DELE1, RAB2A,
TFB2M, SLC7A9, NOP2, ANKRD13C-DT, CLK4, RPP25, DNAJC17, SPRED1, LOC606724, TASOR2, RALBP1, TES, FAM171B, POLR2J4, MKNK2, PLBD2, FOXO1, ASCL4, C20orf141, FHIP2A, SPIB, PCCA, TERF2IP, H3C1, PTGDS,
ABCA8, PRDM10, BLCAP, INTS2, RCOR1, RAPSN, PEX11G, FPGS, MRRF, LETM1, AIMP2, CCDC81, MCRIP1, CEP192, STK26, BHLHA15, LOC100288748, MARF1, NXNL2, ATP6V1D, RIDA, SLC2A1, GID4, OSGEPL1, AIF1L,
LOC646743, NDUFA7, ELOA3P, BMS1, AXIN2, COMMD9, BCKDK, ATIC, SOWAHB, FKBP8, H3C3, DDX28, MAN2A1, DGKD, TMEM94, SF3B5, FGA, CEP295, GOLGA6B, ATF4, ALDOA, MPST, RNPS1, MIR4523, NACA,
GDPGP1, PLAUR, LOC100506844, SOCS3, RRN3, CLCN2, DPCD, PPM1N, SNORD20, NKAIN1, PYROXD1, NAGK, SNHG9, KIAA0040, KLF1, ABCA15P, LOC153684, GSTA5, PPIC, MRPL45, POMZP3, GRHL2, GAS2L3, C3AR1, GBE1,
SNRNP200, IL11, GLMN, NDUFAB1, GPX4, SDHAP2, EIF2B5, SIVA1, BTBD19, ABCA12, RPS16, JMJD7-PLA2G4B, STT3B, TLK2, MIR3688-2, CDC40, APOC3, RBM19, COP1, ABCC10, HOXA1, ITPA, PHKA2, NDST2, TBL1XR1,
EIF2B3, MNT, NDUFAF6, IVNS1ABP, EEF1D, B3GNT9, HELQ, HNRNPDL, PEX19, EID1, JKAMP, COMMD6, SLC25A5, SLX1B-SULT1A4, TAF7L, GSTO2, RETSAT, MIR133A2, OTOF, TMEM25, DHX37, IGSF11, OPA3, ALKBH2, NENF,
CENPF, OXSM, KLF9, CTBP2, SFT2D3, HES3, IFITM2, ELMOD3, ATOSB, RRP7A, DORIP1, KIF16B, NDUFS8, ABT1, TAFA4, DOP1B, GCSH, KIAA0753, TMEM175, CEP95, MARVELD3, SCRN2, LINC03124, MIR1908, RBM4,
IL12B, LYSMD3, DDX41, RPP40, DMRT1, HERC2P3, THAP2, ANKRD33, KDM7A, PRSS23, HECA, MVD, ANKRD36BP2, ATF2, MIR1282, CASP8, RPL18A, DAPL1, RBM4B, KIF23, CDC42EP4, PTPRG, PSMC1, LRRC46, FAM78A,
KBTBD8, MIR3913-2, IGFBPL1, SPART, RPA3, CEP350, TMEM11, STARD4, MED13, RACK1, PLIN5, DDX46, DNAAF3, FTCD, GP1BB, TAOK3, BMPR1A, ALDH1L2, AP2M1, CERCAM, CKS2, ATP7B, DNAJC27, STARD7, MYOM1,
IKZF4, RAB26, SNAR-C2, MSRB1, STPG3, MALSU1, RHOBTB1, AP5S1, ING4, SNORD22, DGKG, MIR3651, PPARGC1B, DEPDC4, MIR346, ANKRD33B, GLG1, C3orf52, GEMIN7, ETS2, FIBP, RPPH1, GEMIN4, IRF5, RPL27A

Set: USF1
upstream transcription factor 1. This gene encodes a member of the basic helix-loop-helix leucine zipper family, and can function as a cellular transcription factor. The encoded protein can activate transcription through pyrimidine-rich initiator (Inr) elements and E-box motifs. This gene has been linked to familial combined hyperlipidemia (FCHL). Alternative splicing of this gene results in multiple transcript variants. A related pseudogene has been defined on chromosome 21. [provided by RefSeq, Feb 2013] (NCBI Entrez Gene Database, 7391)
Link: http://www.ncbi.nlm.nih.gov/gene/7391
